# Inh L5 PVALB LRIG3, allen brain

Organism: Homo sapiens
Source: Human Reference Atlas ASCT+B tables
Organ: allen brain
References: Bakken, Trygve E et al. 2021. “Comparative Cellular Analysis of Motor Cortex in Human, Marmoset and Mouse.” Nature 598 (7879): 111–19. https://doi.org/10.1038/s41586-021-03465-8.; https://doi.org/10.1038/s41586-021-03465-8

Gene markers (3):
CDH6, GPC5, PLCE1

Located in: Primary motor cortex
